neurofibroma
Homo sapiens, Rat Genome Database disease ontology annotations

A moderately firm, benign, encapsulated tumor resulting from proliferation of SCHWANN CELLS and FIBROBLASTS that includes portions of nerve fibers. The tumors usually develop along peripheral or cranial nerves and are a central feature of NEUROFIBROMATOSIS 1, where they may occur intracranially or involve spinal roots. Pathologic features include fusiform enlargement of the involved nerve. Microscopic examination reveals a disorganized and loose cellular pattern with elongated nuclei intermixed with fibrous strands. (From Adams et al., Principles of Neurology, 6th ed, p1016)

Identifier: DOID:962
Synonyms: neurofibromas
Parent terms: is a peripheral nerve sheath neoplasm
Child terms with annotated genes: neurofibroma of spinal cord (1); neurofibrosarcoma (4); plexiform neurofibroma (2); neurofibromatosis (22)
Evidence codes: EXP inferred from experiment; IAGP association of genotype and phenotype; IEP expression pattern; ISO sequence orthology

Genes annotated directly (8):
- BRIP1 (BRCA1 interacting DNA helicase 1): IAGP from ClinVar PMID:25741868
- CBL (Cbl proto-oncogene): IAGP from ClinVar PMID:20694012
- KDM6B (lysine demethylase 6B): ISO PMID:23748155
- KIT (KIT proto-oncogene, receptor tyrosine kinase): IEP PMID:7692836
- NF1 (neurofibromin 1): EXP from CTD PMID:25119042; IAGP from ClinVar; IAGP from ClinVar PMID:10094256; 7 more
- NF2 (NF2, moesin-ezrin-radixin like (MERLIN) tumor suppressor): IAGP from ClinVar PMID:12566519; IAGP from ClinVar PMID:25741868
- SPRED1 (sprouty related EVH1 domain containing 1): IAGP from ClinVar PMID:17704776
- SUZ12 (SUZ12 polycomb repressive complex 2 subunit): EXP from CTD PMID:25119042

Further genes annotated to more specific terms (23):
ARID1B, AXL, BGLAP, BRPF1, DCAF8, EXT1, GABBR1, KDR, LOC111811965, LRSAM1, LZTR1, MAP2K2, MXI1, NOTCH1, NRAS, PTPN11, RNF135, RORA, SLC19A3, SMARCB1, SMARCE1, TLK2, VEGFA
